Organism: Homo sapiens
Source: Harmonizome dataset Reactome Pathways 2014
Set type: pathway

Genes (16):
ATP5F1E, ATP5PB, ATP5PO, ATP5F1D, ATP5PF, ATP5MC1, ATP5F1B, ATP5F1A, ATP5MC2, ATP5PD, ATP5F1C, ATP5MC3, DMAC2L, ATP5ME, ATP5MG, ATP5MF

Gene list: Formation of ATP by chemiosmotic coupling
Link: http://www.reactome.org/PathwayBrowser/#/R-HSA-163210
